# PRKAB1

Organism: Homo sapiens
Source: Enrichr library BioPlex 2017
Set type: proteins that physically interact with the named protein or belong to its complex
Resource: http://bioplex.hms.harvard.edu/

Genes (19):
CCKBR CUTA DCLRE1C HARS2 HEATR6 MCL1 NEK4 PHKG2 PRKAA1 PRKAA2 PRKAB2 PRKAG1 PRKAG2 PRKAG3 STIM2 TRIM11 TRMT44 TUBA4A TUBB1
